Organism: Homo sapiens
Source: Harmonizome dataset DisGeNET Gene-Disease Associations
Set type: disease
Association: gene-disease associations curated from genetic association studies
Measurement: genetic association by data aggregation from genome-wide association and other genetic association studies

Genes (28):
- ABCB1 (ATP binding cassette subfamily B member 1)
- ABCB6 (ATP binding cassette subfamily B member 6 (LAN blood group))
- ABCG2 (ATP binding cassette subfamily G member 2 (JR blood group))
- ACVR1 (activin A receptor type 1)
- BCL2 (BCL2 apoptosis regulator)
- BRAF (B-Raf proto-oncogene, serine/threonine kinase)
- CD274 (CD274 molecule)
- CD276 (CD276 molecule)
- CHPT1 (choline phosphotransferase 1)
- CTNNB1 (catenin beta 1)
- DHDDS (dehydrodolichyl diphosphate synthase subunit)
- EGFR (epidermal growth factor receptor)
- FGFR1 (fibroblast growth factor receptor 1)
- GFAP (glial fibrillary acidic protein)
- H3-3A (H3.3 histone A)
- H3C11 (H3 clustered histone 11)
- HIF1A (hypoxia inducible factor 1 subunit alpha)
- IDH1 (isocitrate dehydrogenase (NADP(+)) 1)
- IDH2 (isocitrate dehydrogenase (NADP(+)) 2)
- MBD2 (methyl-CpG binding domain protein 2)
- MSC (musculin)
- NES (nestin)
- OLIG2 (oligodendrocyte transcription factor 2)
- PAX3 (paired box 3)
- PIK3CA (phosphatidylinositol-4,5-bisphosphate 3-kinase catalytic subunit alpha)
- PROM1 (prominin 1)
- TP53 (tumor protein p53)
- UGT1A1 (UDP glucuronosyltransferase family 1 member A1)

Gene set: Brain Stem Glioma
Link: https://www.disgenet.org/browser/0/1/0/C0338329
